Organism: Homo sapiens
Source: miEAA, miRTarBase mature

microRNAs (1):
- hsa-miR-335-5p

microRNA set: LINC01545
